Rimmed vacuoles on biopsy
Homo sapiens, Enrichr library DisGeNET

Set type: genes associated with a disease
Resource: https://www.disgenet.org

Genes (17):
ACTA1, DNAJB6, DPM3, FHL1, GNE, HNRNPA1, HNRNPA2B1, HNRNPDL, MATR3, MYOT, NEFH, PABPN1, SQSTM1, TCAP, TIA1, TTN, VCP
